TMPRSS4 (Homo sapiens): relations recorded in MSigDB transcription factor motif sets

TMPRSS4 has its expression controlled by CEBPB; TCF3.